GO term: box H/ACA snoRNA binding
Species: Rattus norvegicus
Database: Gene Ontology annotations
Description: Binding to a box H/ACA small nucleolar RNA.
Identifier: GO:0034513
Parent terms: is a snoRNA binding
Aspect: molecular function
Evidence codes: IBA biological aspect of ancestor; IDA direct assay; IEA electronic annotation; ISO sequence orthology

Genes annotated directly (5):
- Nolc1 (nucleolar and coiled-body phosphoprotein 1): enables, IDA PMID:10679015; IDA PMID:12446766
- Nop10 (NOP10 ribonucleoprotein): enables, IEA; ISO
- Nhp2 (NHP2 ribonucleoprotein): enables, ISO
- Gar1 (GAR1 ribonucleoprotein): enables, IBA; ISO
- Dkc1 (dyskerin pseudouridine synthase 1): enables, ISO
